# PMC6547541-13059 2019 1713 MOESM2 ESM.xlsx-PageRank DN-Unnamed 84

Organism: Homo sapiens
Source: Enrichr library Rummagene signatures
Set type: gene sets mined from supplementary tables of open-access papers
Resource: https://rummagene.com/

Labelled down (32):
- MAVS (mitochondrial antiviral signaling protein)
- MED1 (mediator complex subunit 1)
- MED12 (mediator complex subunit 12)
- NFKB2 (nuclear factor kappa B subunit 2)
- NFKBIL1 (NFKB inhibitor like 1)
- PPRC1 (PPARG related coactivator 1)
- RAF1 (Raf-1 proto-oncogene, serine/threonine kinase)
- RGS2 (regulator of G protein signaling 2)
- SCAP (SREBF chaperone)
- SMAD6 (SMAD family member 6)
- SMARCD1 (SWI/SNF related BAF chromatin remodeling complex subunit D1)
- SMO (smoothened, frizzled class receptor)
- SORBS3 (sorbin and SH3 domain containing 3)
- SPRED2 (sprouty related EVH1 domain containing 2)
- STAT1 (signal transducer and activator of transcription 1)
- TAF6 (TATA-box binding protein associated factor 6)
- TFE3 (transcription factor binding to IGHM enhancer 3)
- TFPT (TCF3 fusion partner)
- THRAP3 (thyroid hormone receptor associated protein 3)
- TIPARP (TCDD inducible poly(ADP-ribose) polymerase)
- TNFRSF1B (TNF receptor superfamily member 1B)
- TOB2 (transducer of ERBB2, 2)
- TOP1 (DNA topoisomerase I)
- TRIB2 (tribbles pseudokinase 2)
- TRIM11 (tripartite motif containing 11)
- TRIM24 (tripartite motif containing 24)
- TRIM8 (tripartite motif containing 8)
- UBAP2 (ubiquitin associated protein 2)
- XRCC6 (X-ray repair cross complementing 6)
- YAP1 (Yes1 associated transcriptional regulator)
- ZBTB16 (zinc finger and BTB domain containing 16)
- ZFP36 (ZFP36 zinc finger CCCH-type)

Study: PMC6547541
